Gene set: HOXB9
Species: Homo sapiens
Database: Enrichr library BioPlex 2017
Set type: proteins that physically interact with the named protein or belong to its complex
Resource: http://bioplex.hms.harvard.edu/

Genes (10):
- AHCYL2 (adenosylhomocysteinase like 2)
- ARIH1 (ariadne RBR E3 ubiquitin protein ligase 1)
- CKLF (chemokine like factor)
- CYP2S1 (cytochrome P450 family 2 subfamily S member 1)
- MAPK14 (mitogen-activated protein kinase 14)
- NAGK (N-acetylglucosamine kinase)
- NOLC1 (nucleolar and coiled-body phosphoprotein 1)
- TCEAL1 (transcription elongation factor A like 1)
- VTN (vitronectin)
- WASF3 (WASP family member 3)
